Organism: Homo sapiens
Source: miEAA, NPInter mature

microRNAs (3):
hsa-miR-3184-3p, hsa-miR-423-5p, hsa-miR-665

microRNA set: RP1-140A9.1
